Organism: Sus scrofa
Source: Gene Ontology annotations
Aspect: molecular function
Evidence codes: IEA electronic annotation; ISS sequence or structural similarity

Genes annotated directly (1):
- PSMC5 (proteasome 26S subunit, ATPase 5): enables, ISS; IEA

Genes annotated directly: enables, IEA (7):
THAP7, JUN, IGHMBP2, RELA, RUVBL2, HSF1, FOXF2

Further genes annotated to more specific terms (33):
- A0A287BPL9
- ERCC4 (ERCC excision repair 4, endonuclease catalytic subunit)
- LOC102165761 (heterogeneous nuclear ribonucleoprotein U)
- AHR (aryl hydrocarbon receptor)
- NOP58 (NOP58 ribonucleoprotein)
- BRF2
- CTDP1 (CTD phosphatase subunit 1)
- TAF13 (TATA-box binding protein associated factor 13)
- FBL (fibrillarin)
- TAF7 (TATA-box binding protein associated factor 7)
- GTF2A1
- TAF12 (TATA-box binding protein associated factor 12)
- MTOR (mechanistic target of rapamycin kinase)
- ERCC1 (ERCC excision repair 1, endonuclease non-catalytic subunit)
- TAF11 (TATA-box binding protein associated factor 11)
- NR3C2 (nuclear receptor subfamily 3 group C member 2)
- A0A287B4W4
- A0A286ZZK3
- BTAF1 (B-TFIID TATA-box binding protein associated factor 1)
- GTF2F1
- GTF2B
- A0A287ARI6
- CAND2 (cullin associated and neddylation dissociated 2 (putative))
- NR3C1 (nuclear receptor subfamily 3 group C member 1)
- BRF1
- POLR1E (RNA polymerase I subunit E)
- GTF2E2
- DR1 (down-regulator of transcription 1)
- ZNHIT6 (zinc finger HIT-type containing 6)
- YEATS2 (YEATS domain containing 2)
- ESR1 (estrogen receptor 1)
- ZBTB43 (zinc finger and BTB domain containing 43)
- EDF1 (endothelial differentiation related factor 1)

GO term: general transcription initiation factor binding
Binding to a general transcription initiation factor, a protein that contributes to transcription start site selection and transcription initiation.
Identifier: GO:0140296
Parent terms: is a transcription factor binding
Child terms with annotated genes: RNA polymerase III general transcription initiation factor binding (2); RNA polymerase II general transcription initiation factor binding (15); RNA polymerase I general transcription initiation factor binding (1); TBP-class protein binding (19)
